Compound: GSK2286775B
Species: Homo sapiens
Database: Probes & Drugs

Targets (22):
- TP53RK (TP53 regulating kinase): inhibitor; biochemical pActivity 5.65
- PIK3C2A (phosphatidylinositol-4-phosphate 3-kinase catalytic subunit type 2 alpha): inhibitor; biochemical pActivity 5.72
- CDK6 (cyclin dependent kinase 6): inhibitor; biochemical pActivity 5.82
- MST1R (macrophage stimulating 1 receptor): inhibitor; biochemical pActivity 5.65
- RAB5C (RAB5C, member RAS oncogene family): inhibitor; biochemical pActivity 5.82
- NQO1 (NAD(P)H quinone dehydrogenase 1): inhibitor; biochemical pActivity 5.86
- CAMK4 (calcium/calmodulin dependent protein kinase IV): inhibitor; biochemical pActivity 5.96
- AKT2 (AKT serine/threonine kinase 2): inhibitor; biochemical pActivity 5.86
- AAK1 (AP2 associated kinase 1): inhibitor; biochemical pActivity 6.08
- MDN1 (midasin AAA ATPase 1): inhibitor; biochemical pActivity 5.89
- PDPK1 (3-phosphoinositide dependent protein kinase 1): biochemical pActivity 7.2
- IKBKE (inhibitor of nuclear factor kappa B kinase subunit epsilon): inhibitor; biochemical pActivity 6.53
- ILK (integrin linked kinase): inhibitor; biochemical pActivity 5.75
- MET (MET proto-oncogene, receptor tyrosine kinase): inhibitor; biochemical pActivity 5.65
- GRK2 (G protein-coupled receptor kinase 2): inhibitor; biochemical pActivity 5.69
- TBK1 (TANK binding kinase 1): inhibitor; biochemical pActivity 6.47
- MAP2K2 (mitogen-activated protein kinase kinase 2): inhibitor; biochemical pActivity 5.81
- MAP2K1 (mitogen-activated protein kinase kinase 1): inhibitor; biochemical pActivity 5.74
- ERN2 (endoplasmic reticulum to nucleus signaling 2): inhibitor; biochemical pActivity 5.8
- AURKA (aurora kinase A): inhibitor; biochemical pActivity 6.25
- RIOK2 (RIO kinase 2): inhibitor; biochemical pActivity 5.73
- AURKB (aurora kinase B): inhibitor; biochemical pActivity 6.38
